Term: ICD10:I500
Species: Homo sapiens
Database: DISEASES (Jensen lab), knowledge channel; confidence from 1 to 5

Genes annotated directly: confidence 5, MedlinePlus (10):
- ENG (endoglin)
- CAV1 (caveolin 1)
- BMPR2 (bone morphogenetic protein receptor type 2)
- SMAD9 (SMAD family member 9)
- EIF2AK4 (eukaryotic translation initiation factor 2 alpha kinase 4)
- BMPR1B (bone morphogenetic protein receptor type 1B)
- ACVRL1 (activin A receptor like type 1)
- KCNA5 (potassium voltage-gated channel subfamily A member 5)
- CBLN2 (cerebellin 2 precursor)
- KCNK3 (potassium two pore domain channel subfamily K member 3)
